Gene set: PBX3_A549_hg19_1 (part 2 of 2)
Species: Homo sapiens
Database: Harmonizome dataset ENCODE Transcription Factor Binding Site Profiles
Set type: transcription factor binding site profile
Association: gene-transcription factor binding site profile associations by binding of transcription factor near transcription start site of gene in cell line
Measurement: transcription factor DNA-binding by ChIP-seq

Genes, continued:
MPHOSPH10, MPHOSPH8, MPLKIP, MPND, MPRIP, MPV17, MPV17L2, MPZL1, MRC2, MRGBP, MRM1, MRM3, MRNIP, MROH6, MROH8, MRPL12, MRPL16, MRPL18, MRPL20, MRPL21, MRPL24, MRPL28, MRPL34, MRPL36, MRPL37,
MRPL38, MRPL39, MRPL40, MRPL46, MRPL48, MRPL51, MRPL53, MRPL58, MRPS11, MRPS12, MRPS2, MRPS23, MRPS26, MRPS33, MRPS34, MRPS5, MRPS7, MRTFA, MSANTD4, MSH2, MSH4, MSH6, MSL1, MSLNL, MSMO1,
MT2A, MTA2, MTERF4, MTF2, MTFP1, MTFR1, MTG1, MTG2, MTHFD1, MTHFD1L, MTHFD2, MTHFR, MTHFS, MTIF2, MTIF3, MTMR12, MTMR14, MTMR4, MTNAP1, MTOR, MTRFR, MTTP, MUC1, MUS81, MVK,
MVP, MXD1, MXD4, MYADM, MYC, MYD88, MYG1, MYH10, MYH14, MYH9, MYL6, MYO19, MZF1, NAA30, NAA38, NAB2, NABP1, NACA, NAGK, NAGLU, NAIF1, NANOS1, NANP, NANS, NAP1L1,
NAP1L4, NAPA, NAPRT, NARF, NAT14, NATD1, NAXD, NAXE, NBPF1, NBR1, NCAM1, NCAPD2, NCAPG2, NCBP1, NCBP3, NCK1, NCOA2, NCOR1, NDRG1, NDUFA10, NDUFA12, NDUFA2, NDUFA9, NDUFAF1, NDUFAF3,
NDUFAF8, NDUFB1, NDUFB10, NDUFB11, NDUFB2, NDUFB7, NDUFS1, NDUFS3, NDUFS6, NDUFS7, NDUFS8, NEAT1, NECAB2, NECAB3, NEIL1, NELFB, NEMP1, NF1, NF2, NFAT5, NFATC2, NFATC2IP, NFE2L1, NFE2L2, NFIA,
NFKB2, NFKBIA, NFKBIB, NFKBID, NFS1, NFYB, NGDN, NGRN, NHLRC2, NIBAN2, NIP7, NIPA1, NIPAL3, NISCH, NKIRAS1, NKIRAS2, NKX3-2, NLE1, NLK, NLRX1, NME2, NME3, NME4, NMT1, NNMT,
NOC4L, NOL11, NOL7, NOLC1, NONO, NOP2, NOP53, NOP56, NOSIP, NOTCH1, NOVA1, NOXA1, NOXO1, NPHP4, NPLOC4, NPM1, NPM3, NQO1, NR1H2, NR2C2, NR2F1, NR3C2, NR4A3, NRBP1, NRCAM,
NRP1, NRSN2, NRXN2, NSA2, NSD3, NSFL1C, NSL1, NSMCE1, NSMCE2, NT5C, NT5DC2, NT5DC3, NTHL1, NTN3, NUBP1, NUCKS1, NUCLEOLIN, NUDC, NUDCD3, NUDT16L1, NUDT19, NUF2, NUFIP2, NUMB, NUMBL,
NUP188, NUP37, NUP62, NUP98, NUTF2, NXF1, NXNL2, NXPE3, NXT1, OAZ1, ODAD1, ODF2, OGA, OGDH, OGFOD2, OGG1, OGT, OIP5-AS1, ONECUT2, OPA1, OPA3, ORAI3, ORC2, ORC6, ORMDL1,
ORMDL2, ORMDL3, OS9, OSBP, OSBPL2, OSBPL3, OSGIN1, OSGIN2, OST4, OTUB1, OTUB2, OTUD5, OTULIN, OTULINL, OTX1, OVCA2, OXLD1, OXSR1, P2RX2, P2RX4, P2RX6P, P2RY2, P3H4, P4HA1, P4HB,
PABPC1, PABPC1L, PABPN1, PACS1, PACSIN2, PADI2, PAF1, PAFAH1B2, PAFAH2, PAGR1, PAIP2B, PALB2, PAN2, PANK2, PAQR4, PARK7, PARL, PARP2, PARPBP, PASK, PBLD, PBX1, PBX3, PC, PCBD2,
PCBP1, PCBP1-AS1, PCBP2, PCDH10, PCF11, PCGF2, PCID2, PCIF1, PCLAF, PCNA-AS1, PCNX3, PCNX4, PCP4L1, PCYOX1L, PCYT1A, PCYT2, PDCD2L, PDE4A, PDE6D, PDE8A, PDF, PDIA4, PDIA6, PDK2, PDP2,
PDPK1, PDXP, PDZD7, PDZD8, PEAK1, PEF1, PELP1, PEMT, PEPD, PER2, PER3, PET100, PET117, PEX13, PEX3, PEX39, PFDN4, PFKFB4, PFKM, PFN1, PFN2, PFN4, PGAM1, PGAM2, PGAM5,
PGAP2, PGBD2, PGD, PGK1, PGP, PHF1, PHF12, PHF14, PHF20, PHF21A, PHF21B, PHF23, PHIP, PHKG2, PHLDA1, PHLDA2, PHPT1, PHTF2, PIAS1, PICALM, PIDD1, PIERCE1, PIGL, PIGN, PIGO,
PIGW, PIGX, PIH1D1, PIK3R3, PIKFYVE, PIM3, PIMREG, PIN1, PIP4K2B, PIP4P1, PIP5KL1, PJA2, PJVK, PKM, PKNOX1, PLAA, PLAG1, PLAU, PLCB4, PLCG1, PLCL1, PLCXD1, PLD3, PLEKHA8, PLEKHB2,
PLEKHG2, PLEKHH2, PLEKHH3, PLEKHM3, PLEKHN1, PLIN3, PLK1, PLK2, PLOD2, PLPP5, PLS3, PMEPA1, PMF1, PMF1-BGLAP, PMPCA, PMS1, PNKD, PNKP, PNN, PNPLA6, PNPLA8, PNRC1, PODNL1, POFUT4, POGZ,
POLD1, POLD2, POLD4, POLDIP3, POLE, POLE3, POLE4, POLG, POLG2, POLR1A, POLR1G, POLR2A, POLR2E, POLR2H, POLR2I, POLR2L, POLR2M, POLR3A, POLR3B, POLR3D, POLR3E, POLR3G, POLR3K, POLRMT, POMP,
POMT2, POP4, POR, POU3F1, PPCDC, PPFIA3, PPFIBP1, PPIA, PPIB, PPM1B, PPM1D, PPM1K, PPOX, PPP1CB, PPP1CC, PPP1R12C, PPP1R13L, PPP1R14B, PPP1R15A, PPP1R15B, PPP1R27, PPP1R35, PPP1R37, PPP1R3C, PPP1R7,
PPP1R9B, PPP2R3C, PPP2R5A, PPP2R5B, PPP2R5E, PPP3CA, PPP3CA-DT, PPP4C, PPP4R3A, PPP6R1, PPP6R3, PRADC1, PRAF2, PRC1, PRDM7, PRDX1, PRDX5, PREB, PRECSIT, PRKAB2, PRKACA, PRKAG1, PRKD2, PRKRA, PRKRIP1,
PRMT1, PRMT2IP, PROCA1, PRORP, PROSER3, PRPF18, PRPF31, PRPF40A, PRPF40B, PRPF8, PRPSAP1, PRR11, PRR12, PRR13, PRR7, PRRG2, PRRT2, PRTG, PSAP, PSAT1, PSCA, PSD, PSKH1, PSMA3-AS1, PSMB1,
PSMB10, PSMB3, PSMC3IP, PSMD1, PSMD3, PSMD4, PSMD6, PSMD8, PSME1, PSME3, PSME4, PTAR1, PTBP1, PTCD1, PTCD3, PTEN, PTGR1, PTK2B, PTMA, PTMS, PTOV1, PTP4A1, PTPN11, PTPN12, PTPN13,
PTPN2, PTPN23, PUF60, PUS1, PUS10, PUSL1, PWWP2A, PXMP2, PXMP4, PYCARD, PYCR3, PYGB, PYGM, PYGO2, QKI, R3HDM1, RAB10, RAB11A, RAB11B, RAB1B, RAB2B, RAB30, RAB39A, RAB3A, RAB40B,
RAB40C, RAB4B, RAB4B-EGLN2, RAB5B, RAB5C, RAB8A, RABAC1, RABEP1, RABEPK, RABGEF1, RABGGTA, RAC3, RACK1, RAD1, RAD17, RAD23A, RAD23B, RAD51AP1, RAD51AP2, RAD52, RAD54L, RAD9A, RAI1, RALGPS1, RAN,
RANBP2, RANGRF, RAP2B, RARA, RARS1, RASSF4, RB1CC1, RBCK1, RBL1, RBL2, RBM10, RBM12B, RBM12B-AS1, RBM14, RBM14-RBM4, RBM15, RBM15B, RBM25, RBM27, RBM28, RBM39, RBM4, RBM42, RBM4B, RBM6,
RBMX, RBSN, RBX1, RCCD1, RCE1, RCOR1, RCOR2, RCOR3, RECQL, RELA, RELB, RELCH, RESF1, RETREG3, REXO4, RFT1, RFWD3, RFX1, RFX2, RFX3, RGL2, RGS5, RGS9BP, RHBDD1, RHBDL1,
RHCG, RHOB, RHOF, RHOT1, RHOT2, RHPN1, RHPN1-AS1, RHPN2, RIC8A, RIC8B, RICTOR, RILP, RIMOC1, RIN1, RIOK3, RIPK2, RIT1, RMI1, RMI2, RMND5B, RMRP, RNASEH1, RNASEH2C, RND1, RNF121,
RNF13, RNF135, RNF139, RNF167, RNF170, RNF187, RNF20, RNF213, RNF34, RNF4, RNF5P1, RNF6, RNFT2, RNPS1, RNU11, RNU12, RNU4ATAC, ROGDI, ROMO1, ROPN1L, RP1L1, RPA1, RPA2, RPH3AL, RPIA,
RPL10, RPL10A, RPL11, RPL12, RPL13, RPL13A, RPL13AP5, RPL15, RPL18, RPL18A, RPL19, RPL22, RPL23, RPL26, RPL26L1, RPL28, RPL29, RPL3, RPL35, RPL36, RPL36AL, RPL38, RPL4, RPL41, RPL8,
RPLP0, RPLP1, RPN2, RPPH1, RPRD2, RPS11, RPS15, RPS15A, RPS16, RPS19BP1, RPS20, RPS23, RPS24, RPS26, RPS27L, RPS5, RPS6KA5, RPS6KB2, RPS7, RPS9, RPUSD1, RPUSD3, RRAGC, RRAS, RRBP1,
RRM2, RRP36, RSAD1, RSBN1L, RSPH4A, RSRP1, RTEL1, RTEL1-TNFRSF6B, RTN4, RTRAF, RTTN, RUSC1, RUSC1-AS1, RUSC2, RUVBL1, RUVBL2, RWDD4, S100A10, S100A13, S100A2, S100A5, S100PBP, SACK1D, SACK1E, SAMD4B,
SAMTOR, SAP30L, SAR1B, SARAF, SARNP, SARS2, SART1, SAT1, SAV1, SCAF1, SCAF11, SCAF8, SCAI, SCAMP1, SCAMP2, SCAMP3, SCAMP4, SCAND1, SCAND2P, SCARNA13, SCARNA2, SCN1B, SCRIB, SCYL3, SDC1,
SDC2, SDHAF1, SDHAF2, SDHC, SEC13, SEC16A, SEC22A, SEC23A, SEC62, SECISBP2, SECISBP2L, SELENOH, SELENOI, SELENOO, SELENOT, SELENOW, SENP1, SEPHS2, SEPTIN11, SEPTIN2, SEPTIN9, SERBP1, SERF2-C15ORF63, SERP1, SERPINE1,
SERTAD1, SERTAD3, SETD1A, SETD1B, SETD2, SETD3, SETD5, SETD6, SETD7, SF1, SF3B6, SFPQ, SFR1, SFSWAP, SFT2D1, SFXN3, SFXN5, SGF29, SGMS1, SH2B1, SH3BGRL3, SH3GL1, SHARPIN, SHKBP1, SHPK,
SIAH2, SIK1, SIN3A, SIPA1, SIRT2, SIRT4, SIRT7, SIX1, SIX2, SIX5, SKA2, SKIL, SKP1, SLC10A7, SLC12A6, SLC15A4, SLC19A2, SLC1A5, SLC22A4, SLC25A1, SLC25A10, SLC25A11, SLC25A16, SLC25A19, SLC25A22,
SLC25A25, SLC25A28, SLC25A3, SLC25A37, SLC25A42, SLC25A45, SLC25A51, SLC25A6, SLC26A2, SLC26A6, SLC27A1, SLC27A5, SLC2A4RG, SLC30A6, SLC33A1, SLC34A3, SLC35B2, SLC35E1, SLC35E3, SLC35F6, SLC38A10, SLC38A2, SLC39A1, SLC39A13, SLC39A3,
SLC3A2, SLC41A1, SLC44A1, SLC46A3, SLC4A1AP, SLC4A2, SLC50A1, SLC52A2, SLC7A11, SLC7A5, SLF2, SLFN5, SLTM, SLX4IP, SLX9, SMAD2, SMAD3, SMAD5, SMAD6, SMARCA2, SMARCD2, SMC3, SMDT1, SMG6, SMG7,
SMG7-AS1, SMG9, SMOC1, SMPD1, SMURF2, SMYD4, SNAI1, SNAP47, SNAPC4, SNAPC5, SNHG1, SNHG10, SNHG12, SNHG15, SNHG29, SNHG5, SNHG7, SNORA10, SNORA16A, SNORA17A, SNORA17B, SNORA21, SNORA44, SNORA48, SNORA50C,
SNORA52, SNORA57, SNORA61, SNORA64, SNORA67, SNORA70, SNORA71D, SNORA9, SNORD104, SNORD110, SNORD12, SNORD12B, SNORD12C, SNORD18A, SNORD1C, SNORD2, SNORD22, SNORD25, SNORD26, SNORD27, SNORD28, SNORD31, SNORD32A, SNORD33, SNORD34,
SNORD35A, SNORD35B, SNORD36A, SNORD36C, SNORD43, SNORD47, SNORD49A, SNORD49B, SNORD50A, SNORD50B, SNORD54, SNORD58C, SNORD59A, SNORD60, SNORD61, SNORD65, SNORD68, SNORD74, SNORD75, SNORD76, SNORD77, SNORD81, SNORD83B, SNORD87, SNORD95,
SNORD96A, SNORD99, SNRNP200, SNRNP25, SNRNP70, SNRPB, SNRPD1, SNTB2, SNUPN, SNX17, SNX25, SNX5, SOCS2, SOCS4, SOCS5, SOCS7, SORT1, SOX12, SP1, SP2, SP3, SP4, SPAG4, SPAG5, SPAG5-AS1,
SPAG7, SPAG9, SPATA2L, SPATA32, SPATS2, SPATS2L, SPC24, SPG21, SPHK1, SPHK2, SPNS1, SPPL2A, SPPL3, SPRED1, SPRED2, SPRING1, SPRN, SPRY1, SPRYD3, SPSB2, SPTLC2, SPX, SQLE, SQSTM1, SRA1,
SRCAP, SREBF1, SREBF2, SREK1, SRGAP1, SRM, SRP19, SRP54, SRP68, SRR, SRRM2, SRRT, SRSF1, SRSF2, SRSF4, SRSF7, SRXN1, SSBP1, SSBP2, SSBP3, SSH3, SSR4, SSR4P1, ST20, ST20-AS1,
ST20-MTHFS, ST3GAL3, ST3GAL5, ST6GAL2, ST6GALNAC6, STAM2, STARD3NL, STARD5, STARD7, STAT2, STAT3, STIL, STIP1, STK11, STK16, STK17A, STK35, STMP1, STPG1, STRA13, STRADA, STRN, STT3A, STX10, STX16,
STX16-NPEPL1, STX18, STX5, STX7, STX8, STXBP4, STYX, STYXL1, SUFU, SUGCT, SUGP2, SUMF2, SUN2, SUOX, SUPT5H, SUPT7L, SURF6, SUV39H2, SWSAP1, SYCE2, SYNCRIP, SYNGR2, SYNM, SYNRG, SYPL1,
SYT1, SYVN1, TACC3, TACO1, TADA2A, TAF10, TAF13, TAF1B, TAF1D, TAF3, TAF4, TAF7, TAF9, TAGLN2, TANGO2, TAOK1, TAOK2, TARBP2, TARS2, TAS1R3, TATDN3, TAX1BP3, TBC1D10A, TBC1D10B, TBC1D12,
TBC1D17, TBC1D2, TBC1D22A, TBC1D24, TBC1D5, TBCB, TBCD, TBCE, TBK1, TBL1X, TBP, TBPL1, TBX18, TBX3, TCERG1, TCF12, TCF25, TCF3, TCF7L2, TCIRG1, TCP1, TCP11L1, TDG, TDP1, TDP2,
TDRKH, TEAD1, TEAD4, TECR, TEDC1, TEDC2, TEFM, TEKTIP1, TEN1, TEN1-CDK3, TENT4A, TEP1, TEPSIN, TERC, TESK2, TEX10, TEX22, TFAP4, TFB2M, TFCP2, TFPI2, TFPT, TFRC, TGFB1, TGFB2,
TGFBR2, THAP3, THAP4, THAP8, THEM4, THNSL1, THOC5, THOC6, THUMPD1, TIAL1, TIAM1, TICRR, TIGD1, TIGD5, TIGD7, TIMELESS, TIMM13, TIMM44, TIMM50, TINF2, TJP1, TK1, TKFC, TLCD1, TLCD2,
TLE1, TLE3, TLE4, TLE6, TLN1, TLNRD1, TM2D2, TM7SF2, TM9SF1, TMBIM4, TMBIM6, TMC4, TMCC2, TMCO6, TMED1, TMED2, TMEM101, TMEM105, TMEM11, TMEM120A, TMEM120B, TMEM129, TMEM134, TMEM160, TMEM161A,
TMEM167A, TMEM170A, TMEM175, TMEM179B, TMEM184A, TMEM187, TMEM190, TMEM198B, TMEM205, TMEM223, TMEM230, TMEM238, TMEM256, TMEM256-PLSCR3, TMEM39B, TMEM45A, TMEM53, TMEM60, TMEM69, TMEM70, TMEM72-AS1, TMEM80, TMEM9, TMEM91, TMEM94,
TMEM9B, TMPO, TMSB10, TMSB4X, TMTC4, TMX2, TMX2-CTNND1, TNFAIP2, TNFRSF1A, TNFRSF6B, TNNC1, TNRC18, TNRC6B, TNS2, TNS3, TNS4, TOB1, TOB2, TOM1, TOM1L2, TOMM22, TOMM40, TOMM40L, TOMM5, TOMM6,
TONSL, TOP2A, TOP2B, TOP3B, TOP6BL, TOR1AIP1, TOR4A, TOX4, TP53, TP53I3, TP53RK, TP53TG1, TPCN1, TPD52L2, TPI1, TPK1, TPM1, TPM2, TPRKB, TPT1, TRAF2, TRAF4, TRAF7, TRAFD1, TRAPPC10,
TRAPPC11, TRAPPC12, TRAPPC14, TRAPPC2L, TRAPPC6A, TRAPPC6B, TRAPPC9, TRIB1, TRIM13, TRIM28, TRIM32, TRIM33, TRIM35, TRIM4, TRIM41, TRIM45, TRIM47, TRIM52, TRIM65, TRIM8, TRIM9, TRIO, TRIP10, TRIP12, TRIP4,
TRMT10A, TRMT112, TRMT6, TRMU, TRNP1, TSACC, TSC1, TSC2, TSEN34, TSEN54, TSLIG3B, TSN, TSPAN15, TSPAN31, TSPAN4, TSPYL2, TSR3, TSTD2, TTBK2, TTC19, TTC23, TTC32, TTC41P, TTC9B, TTI2,
TTLL3, TTLL5, TUBA1B, TUBA1C, TUBB4B, TUBG1, TUBGCP5, TUBGCP6, TUFM, TUFT1, TULP3, TUSC2, TUT1, TUT7, TXLNA, TXN, TXN2, TXNDC16, TXNDC17, TXNL4B, TYK2, TYMP, TYSND1, TYW5, U2AF2,
UACA, UAP1, UBA2, UBALD2, UBB, UBC, UBE2B, UBE2C, UBE2D2, UBE2G1, UBE2I, UBE2M, UBE2R2, UBE2S, UBE2Z, UBFD1, UBL7, UBP1, UBQLN1, UBTD1, UBTF, UBXN1, UCKL1, UCN2, UFSP1,
UGDH, UGGT1, UGP2, UGT2B7, ULBP1, ULK1, ULK2, ULK3, UNC13D, UNC45A, UNC50, UNK, UPF2, UPP1, UPRT, UQCC3, UQCC5, UQCRQ, URM1, USF2, USF3, USP1, USP16, USP20, USP21,
USP22, USP3, USP30, USP31, USP32, USP34, USP36, USP39, USP40, USP48, USP5, USP9X, USPL1, UTP18, UTP4, UVRAG, UXT, VAMP1, VASP, VAT1, VBP1, VCF1, VCP, VDAC2, VEZF1,
VEZT, VGF, VIM, VKORC1, VPS13C, VPS28, VPS33A, VPS35, VPS35L, VPS45, VPS4A, VPS53, VPS9D1, VRK2, VSTM2L, VTI1B, VTRNA2-1, WAC, WASF2, WASF3, WASHC5, WBP1, WBP11, WBP1L, WBP2,
WBP4, WDFY1, WDHD1, WDPCP, WDR24, WDR35, WDR44, WDR45, WDR55, WDR5B, WDR6, WDR62, WDR74, WDR81, WDR89, WDR90, WDTC1, WEE1, WFIKKN1, WFS1, WHAMM, WIPI1, WNK1, WRAP53, WSB2,
WTAP, WTIP, XAB2, XKR9, XPO1, XRCC3, XRCC4, XTBD1, XYLB, YARS1, YBEY, YBX1, YIF1A, YIF1B, YJU2, YKT6, YPEL2, YPEL4, YPEL5, YTHDF2, YWHAE, YWHAQ, YWHAZ, YY1, YY1AP1,
ZACN, ZBED5, ZBTB1, ZBTB11, ZBTB20, ZBTB25, ZBTB3, ZBTB35, ZBTB37, ZBTB4, ZBTB45, ZBTB5, ZBTB7A, ZBTB7B, ZBTB8B, ZC3H10, ZC3H3, ZC3H4, ZC3H6, ZCCHC10, ZCCHC14, ZCCHC2, ZCCHC3, ZCWPW1, ZDHHC12,
ZDHHC13, ZDHHC17, ZDHHC24, ZDHHC5, ZDHHC7, ZDHHC9, ZER1, ZFAND2B, ZFAND3, ZFAND5, ZFAS1, ZFAT, ZFP36, ZFP36L2, ZFP62, ZFP91, ZFP91-CNTF, ZFYVE19, ZFYVE21, ZIC5, ZKSCAN2, ZMYM2, ZMYM3, ZMYM4, ZMYM5,
ZNF101, ZNF138, ZNF14, ZNF141, ZNF143, ZNF17, ZNF174, ZNF18, ZNF195, ZNF200, ZNF211, ZNF212, ZNF219, ZNF236, ZNF251, ZNF254, ZNF276, ZNF281, ZNF3, ZNF302, ZNF335, ZNF337, ZNF34, ZNF341, ZNF367,
ZNF384, ZNF398, ZNF417, ZNF418, ZNF425, ZNF430, ZNF431, ZNF436, ZNF436-AS1, ZNF443, ZNF446, ZNF461, ZNF467, ZNF48, ZNF487, ZNF503-AS1, ZNF513, ZNF517, ZNF518A, ZNF524, ZNF552, ZNF555, ZNF564, ZNF569, ZNF570,
ZNF574, ZNF575, ZNF579, ZNF580, ZNF581, ZNF584, ZNF595, ZNF623, ZNF628, ZNF629, ZNF638, ZNF646, ZNF653, ZNF668, ZNF669, ZNF670, ZNF670-ZNF695, ZNF672, ZNF678, ZNF680, ZNF687, ZNF691, ZNF695, ZNF696, ZNF706,
ZNF714, ZNF718, ZNF724, ZNF726, ZNF740, ZNF75A, ZNF767P, ZNF768, ZNF77, ZNF774, ZNF775, ZNF776, ZNF778, ZNF784, ZNF786, ZNF787, ZNF789, ZNF79, ZNF799, ZNF8, ZNF823, ZNF837, ZNF92, ZNFX1, ZNHIT2,
ZNRD2, ZNRF2, ZRANB3, ZSCAN20, ZSCAN25, ZSCAN32, ZSWIM1, ZSWIM3, ZSWIM4, ZSWIM7, ZSWIM8, ZWILCH, ZZEF1, ZZZ3
